Organism: Mus musculus
Source: Enrichr library MGI Mammalian Phenotype Level 4 2024
Set type: genes associated with a phenotype
Resource: http://www.informatics.jax.org/

Genes (13):
- Axin1 (axin 1)
- Bmal1 (basic helix-loop-helix ARNT like 1)
- Chuk (conserved helix-loop-helix ubiquitous kinase)
- Gli3 (GLI-Kruppel family member GLI3)
- Hoxd10 (homeobox D10)
- Hoxd13 (homeobox D13)
- Hoxd9 (homeobox D9)
- Mecom (MDS1 and EVI1 complex locus)
- Nacc1 (nucleus accumbens associated 1, BEN and BTB (POZ) domain containing)
- Nrarp (Notch-regulated ankyrin repeat protein)
- Psen1 (presenilin 1)
- Ror2 (receptor tyrosine kinase-like orphan receptor 2)
- Sulf2 (sulfatase 2)

Gene set: Sacral Vertebral Fusion MP:0004622
